Compounds and their targets, Probes & Drugs
Organism: Homo sapiens
Each line gives the genes, then the name.

MAPT (biochemical pActivity 5.0); LMNA (biochemical pActivity 9.0) -> PD229607
MAPT (biochemical pActivity 5.0); POLB (biochemical pActivity 4.25) -> PD231989
MAPT (biochemical pActivity 5.0); POLB (biochemical pActivity 5.85); TP53 (biochemical pActivity 5.0) -> PD233708
MAPT (biochemical pActivity 5.0); POLB (biochemical pActivity 6.55) -> PD231748
MAPT (biochemical pActivity 5.0); RXFP1 (biochemical pActivity 4.6) -> PD229575
MAPT (biochemical pActivity 5.0); TGR (biochemical pActivity 4.95) -> PD232937
MAPT (biochemical pActivity 5.0); THRB (biochemical pActivity 7.1) -> PD226492
MAPT (biochemical pActivity 5.0); TP53 (biochemical pActivity 4.65) -> PD228917
MAPT (biochemical pActivity 5.0); TP53 (biochemical pActivity 4.7) -> PD228703
MAPT (biochemical pActivity 5.0); TP53 (biochemical pActivity 4.9) -> PD226912
MAPT (biochemical pActivity 5.0); TP53 (biochemical pActivity 7.7) -> PD228257
MAPT (biochemical pActivity 5.0); TSHR (biochemical pActivity 7.5) -> PD228754
MAPT (biochemical pActivity 5.03) -> MMV007577
MAPT (biochemical pActivity 5.03) -> PD227897
MAPT (biochemical pActivity 5.03) -> PD228918
MAPT (biochemical pActivity 5.03) -> PD229944
MAPT (biochemical pActivity 5.03); FTL (biochemical pActivity 4.35) -> PD232151
MAPT (biochemical pActivity 5.03); KMT2A (biochemical pActivity 4.55); MEN1 (biochemical pActivity 4.55) -> WAY-626743
MAPT (biochemical pActivity 5.03); RXFP1 (biochemical pActivity 4.45) -> PD228648
MAPT (biochemical pActivity 5.03); THRB (biochemical pActivity 7.5) -> PD227378
MAPT (biochemical pActivity 5.05) -> CHLORAMPHENICOL PALMITATE
MAPT (biochemical pActivity 5.05) -> WAY-323106
MAPT (biochemical pActivity 5.05) -> WAY-112801
MAPT (biochemical pActivity 5.05) -> PD148302
MAPT (biochemical pActivity 5.05) -> KM02894
MAPT (biochemical pActivity 5.05) -> PD226161
MAPT (biochemical pActivity 5.05) -> PD226775
MAPT (biochemical pActivity 5.05) -> PD227111
MAPT (biochemical pActivity 5.05) -> PD227507
MAPT (biochemical pActivity 5.05) -> PD228055
MAPT (biochemical pActivity 5.05) -> PD228300
MAPT (biochemical pActivity 5.05) -> PD229091
MAPT (biochemical pActivity 5.05) -> PD231806
MAPT (biochemical pActivity 5.05) -> PD231985
MAPT (biochemical pActivity 5.05) -> PD232724
MAPT (biochemical pActivity 5.05) -> PD233248
MAPT (biochemical pActivity 5.05) -> PD233588
MAPT (biochemical pActivity 5.05) -> PD233643
MAPT (biochemical pActivity 5.05) -> PD233783
MAPT (biochemical pActivity 5.05) -> PD234061
